CAMKK-AMPK signaling cascade
Sus scrofa, Gene Ontology annotations

The series of molecular signals in which calmodulin-dependent protein kinase activity enabled by a CAMKK directly activates an AMPK. The cascade begins with calmodulin binding calcium which in turn binds CAMKK enabling its calmodulin-dependent protein kinase activity. The cascade ends with AMP-activated protein kinase activity.

Identifier: GO:0061762
Parent terms: is a calcium-mediated signaling
Aspect: biological process
Evidence codes: IBA biological aspect of ancestor; IEA electronic annotation

Genes annotated directly (3):
- CAMKK1 (calcium/calmodulin dependent protein kinase kinase 1): involved in, IBA
- PRKAA1 (protein kinase AMP-activated catalytic subunit alpha 1): involved in, IEA
- CAMKK2 (calcium/calmodulin dependent protein kinase kinase 2): involved in, IBA; IEA
